GO0060203 clathrin sculpted glutamate transport vesicle membrane
Homo sapiens, miEAA, miRWalk GO mature

microRNAs (4):
- hsa-miR-34a-5p
- hsa-let-7e-5p
- hsa-miR-26b-5p
- hsa-miR-335-5p
